Philibertia gilliesii: curated Gene Ontology annotations
Source: UniProt-GOA
Evidence codes: IDA direct assay

cysteine-type peptidase activity (molecular function, GO:0008234)
- P84789 (Philibertain g 1): enables, IDA PMID:16328737
